Organism: Candida albicans SC5314
Source: Gene Ontology annotations
Aspect: biological process
Evidence codes: IBA biological aspect of ancestor

Genes annotated directly: involved in, IBA (4):
CAALFM_C111250WA, SPC97, SPC98, TPD3

Further genes annotated to more specific terms (10):
NUF2, KAR3, CMD1, CAALFM_C107360WA, MZT1, TUB4, VIP1, KIP1, STU2, ASE1

GO term: spindle assembly
The aggregation, arrangement and bonding together of a set of components to form the spindle, the array of microtubules and associated molecules that serves to move duplicated chromosomes apart.
Identifier: GO:0051225
Synonyms: bipolar spindle biosynthesis; bipolar spindle formation; spindle biosynthesis; spindle formation
Parent terms: is a spindle organization; is a membraneless organelle assembly; part of chromosome segregation
Child terms with annotated genes: spindle midzone assembly (3); meiotic spindle assembly (1); mitotic spindle assembly (12)
